Disease: autosomal dominant cerebral arteriopathy with subcortical infarcts and leukoencephalopathy 2
Species: Homo sapiens
Database: Rat Genome Database disease ontology annotations
Description: A CADASIL characterized by stroke, transient ischemic attacks, cognitive impairment, dementia, balance impairment, gait disturbance, headaches, and/or seizures associated with early confluent or confluent diffuse white matter hyperintensities that has material basis in heterozygous mutation in the HTRA1 gene on chromosome 10q26.
Identifier: DOID:0111036
Synonyms: autosomal dominant cerebral arteriopathy with subcortical infarcts and leukoencephalopathy type 2; CADASIL 2; CEREBRAL ARTERIOPATHY, AUTOSOMAL DOMINANT, WITH SUBCORTICAL INFARCTS AND LEUKOENCEPHALOPATHY, TYPE 2; CEREBRAL ARTERIOPATHY WITH SUBCORTICAL INFARCTS AND LEUKOENCEPHALOPATHY 2; HTRA1-RELATED AUTOSOMAL DOMINANT CEREBRAL SMALL VESSEL DISEASE
Parent terms: is a autosomal dominant disease; is a CADASIL
Evidence codes: IAGP association of genotype and phenotype

Genes annotated directly (2):
- HTRA1 (HtrA serine peptidase 1): IAGP from ClinVar; IAGP from OMIM; IAGP from ClinVar PMID:11889251; 3 more
- NOTCH3 (notch receptor 3): IAGP from ClinVar PMID:28492532
